Organism: Homo sapiens
Source: ChEA3 tissue library, liver
Content: genes co-expressed with the factor in samples of this tissue

Co-expressed genes (300):
IL11, RASD2, ITPRIP, SAMD4B, SFRP1, RARA, VASN, LMNA, HIC1, MARK4, SNAI1, STC1, ATF6B, AGAP3, KLHL26, DLGAP4, LCE2A, CD44, PIP5K1C, HDAC5, NUMBL, CTB-14A14.2, SKI, HMGN2P3, PPP1R18,
SYDE1, HMGN2P6, WIZ, TGFB1, FOXF1, TWIST2, THY1, ZBTB4, MYLKP1, MNT, RAI1, MYO9B, NR4A3, C10orf55, TNRC18, RUNX1, FBRS, ARHGEF11, GS1-184P14.2, ZBTB7B, GPSM1, CRTC2, TBX2, CEND1, ETV3,
ELL, HMGA1P1, GDI1, UQCRFS1P2, HNRNPUL1, PRDM8, MAP3K10, HMGN2P31, PHLDB1, ZMIZ1, RP11-82H13.2, CLTCL1, RP11-404P21.8, LGALS1, FOXC2, RPL41P2, DIRAS1, PPARD, NUAK1, SMTN, FMNL3, SCARA3, PLXND1, ENTREP3, NCKAP5L,
HOMER3, CLIP3, ARHGDIA, SCX, DLG4, SBNO2, CSNK1E, TPM2, KLHL21, ANO8, CIC, CAPNS1, ANGPTL2, CBARP, SF3B4, MAU2, ACTR3P2, TSHZ3, PLPPR2, MAP7D1, KCNK2, PI4KB, HBEGF, MSC, GRAMD1A,
AK5, HSPB1, ITGB1, DCTN1, GLI2, PEA15, RELB, DMWD, APCDD1L, NOTCH3, NFIX, BICRA, GAL3ST4, VIM, MAP2K7, FLYWCH1, PKD1, ERF, PLEC, CAMK1G, CENPB, CRTC1, FOXD1, RAB13, GNAI2,
PLEKHM2, MED15, ATN1, SSC5D, DLX2, ZEB1, ZNF865, SCAF1, INO80B, GOLGA2, TRIM62, STING1, ZNF213, BTBD2, SSH1, AP000936.1, UNKL, DACT1, TAF6, RUSC2, FOXL1, RHBDF2, WHRN, DENND3, TNS1,
SCARF2, ZMIZ2, TNK2, NTF6A, LIMK1, MEX3B, HIP1, SH3BP5L, BRF1, SYNGAP1, CACNB1, ANO4, PTPN1, GREM1, PLOD3, TICAM1, ZBTB47, TMEM119, DRAP1, ASB16, NCS1, INPP5E, ABL1, TSNARE1, KIF21B,
TP53I11, ZDHHC8, BAHCC1, MMP17, PLAUR, USP36, PLEKHG5, SLC39A13, KIRREL1, GLIS2, AHDC1, SHANK1, PCDHGB5, ARHGAP23, SCRIB, ZYX, GATAD2B, SEMA7A, CAVIN3, CAVIN4, SPRY4, NCOR2, SLC41A1, KANK2, MAPKAPK2,
ZNF362, CCDC97, PKD1P1, MAPK11, FAM131A, GLI4, ABCC1, ZNF628, ABCD1, TOX2, EYA2, KIAA1755, DENND4B, CDH13, OPRL1, RNF44, PCDHGA12, CLCF1, TLE5, PRKD2, SMAD3, CHCHD3P2, ARHGEF17, ZNF777, IRF2BP2,
IFFO2, PIP5K1A, MAP1S, LPAR1, PTPN23, DHX34, CCDC9, POM121C, FAP, NOTCH1, ARAP3, DUSP7, METRNL, PKD1P6, DOT1L, ITPKB, RFX1, PDE4A, MTCL2, TSC2, INHBA, MAP3K6, CHST14, PLBD2, PRCC,
ZNF384, TBKBP1, XYLT1, FGF2, RIPOR1, ZNF783, SMAD7, PCDHGC3, RPL10AP2, IGSF8, TULP3, ZNF687, UBALD2, NFKB2, GBA1, MICOS10P3, MARCHF4, MAP3K3, SART1, CHN1, SIN3B, ZNF316, PPP1R37, KCNG2, PARP10,
SLC12A9, MLLT1, CLEC11A, TSC22D4, COL16A1, AC079776.4, STRN4, ABCA2, DGKZ, NPTX1, SLC9A1, ZSWIM4, XAB2, UPF1, MED26, LZTS2, SH2B2, RRAD, PPP6R1, NIPAL4, TIMP2, RELA, NUMA1, ZNF335, RP4-800G7.2

Transcription factor: MEF2D (myocyte enhancer factor 2D)
